Organism: Homo sapiens
Source: miEAA, GO Annotations indirect mature

microRNAs (361):
hsa-let-7a-5p, hsa-let-7b-5p, hsa-let-7e-5p, hsa-miR-1-3p, hsa-miR-100-5p, hsa-miR-101-3p, hsa-miR-106a-3p, hsa-miR-106b-3p, hsa-miR-10a-5p, hsa-miR-10b-5p, hsa-miR-1193, hsa-miR-1207-5p, hsa-miR-1227-3p, hsa-miR-1237-5p, hsa-miR-124-3p, hsa-miR-1245b-3p, hsa-miR-1252-5p, hsa-miR-125b-5p, hsa-miR-1260b, hsa-miR-1273h-5p, hsa-miR-1275, hsa-miR-1277-3p, hsa-miR-1286, hsa-miR-1292-3p, hsa-miR-132-3p,
hsa-miR-134-3p, hsa-miR-136-5p, hsa-miR-138-2-3p, hsa-miR-1470, hsa-miR-148a-3p, hsa-miR-148b-3p, hsa-miR-149-3p, hsa-miR-149-5p, hsa-miR-152-3p, hsa-miR-153-3p, hsa-miR-155-5p, hsa-miR-15a-3p, hsa-miR-15a-5p, hsa-miR-15b-5p, hsa-miR-16-5p, hsa-miR-17-5p, hsa-miR-1825, hsa-miR-1827, hsa-miR-183-5p, hsa-miR-186-5p, hsa-miR-1909-3p, hsa-miR-190a-3p, hsa-miR-1910-3p, hsa-miR-1915-3p, hsa-miR-193b-3p,
hsa-miR-193b-5p, hsa-miR-194-5p, hsa-miR-195-5p, hsa-miR-197-3p, hsa-miR-202-5p, hsa-miR-204-3p, hsa-miR-21-5p, hsa-miR-2115-3p, hsa-miR-212-3p, hsa-miR-218-5p, hsa-miR-22-3p, hsa-miR-221-5p, hsa-miR-2392, hsa-miR-23b-3p, hsa-miR-24-3p, hsa-miR-2467-3p, hsa-miR-25-3p, hsa-miR-25-5p, hsa-miR-26a-5p, hsa-miR-26b-5p, hsa-miR-27b-5p, hsa-miR-296-3p, hsa-miR-298, hsa-miR-29a-3p, hsa-miR-300,
hsa-miR-30a-5p, hsa-miR-30b-3p, hsa-miR-30c-1-3p, hsa-miR-3129-3p, hsa-miR-3133, hsa-miR-3144-5p, hsa-miR-3150b-3p, hsa-miR-3151-5p, hsa-miR-3153, hsa-miR-3154, hsa-miR-3159, hsa-miR-3160-3p, hsa-miR-3163, hsa-miR-3173-3p, hsa-miR-3175, hsa-miR-3178, hsa-miR-3179, hsa-miR-3185, hsa-miR-3191-5p, hsa-miR-3192-5p, hsa-miR-323a-3p, hsa-miR-324-5p, hsa-miR-328-5p, hsa-miR-331-3p, hsa-miR-335-3p,
hsa-miR-342-3p, hsa-miR-3529-5p, hsa-miR-3605-5p, hsa-miR-3606-3p, hsa-miR-361-5p, hsa-miR-3612, hsa-miR-3615, hsa-miR-3664-3p, hsa-miR-3667-3p, hsa-miR-3672, hsa-miR-3689a-3p, hsa-miR-3689b-3p, hsa-miR-3689c, hsa-miR-374a-3p, hsa-miR-374a-5p, hsa-miR-374b-5p, hsa-miR-375-3p, hsa-miR-377-5p, hsa-miR-378a-5p, hsa-miR-379-5p, hsa-miR-381-3p, hsa-miR-383-3p, hsa-miR-3910, hsa-miR-3922-5p, hsa-miR-3929,
hsa-miR-423-3p, hsa-miR-424-5p, hsa-miR-4257, hsa-miR-4271, hsa-miR-4277, hsa-miR-4298, hsa-miR-4311, hsa-miR-4316, hsa-miR-4318, hsa-miR-4329, hsa-miR-433-5p, hsa-miR-4426, hsa-miR-4427, hsa-miR-4433a-3p, hsa-miR-4434, hsa-miR-4446-5p, hsa-miR-4447, hsa-miR-4451, hsa-miR-4472, hsa-miR-4478, hsa-miR-4482-3p, hsa-miR-4487, hsa-miR-4488, hsa-miR-4505, hsa-miR-4506,
hsa-miR-4516, hsa-miR-4524a-5p, hsa-miR-4524b-5p, hsa-miR-4525, hsa-miR-4533, hsa-miR-4537, hsa-miR-454-3p, hsa-miR-455-5p, hsa-miR-4646-5p, hsa-miR-4647, hsa-miR-4649-3p, hsa-miR-4650-3p, hsa-miR-4652-3p, hsa-miR-4662b, hsa-miR-4665-5p, hsa-miR-4667-3p, hsa-miR-4668-3p, hsa-miR-4668-5p, hsa-miR-4680-3p, hsa-miR-4683, hsa-miR-4684-3p, hsa-miR-4691-5p, hsa-miR-4695-5p, hsa-miR-4697-5p, hsa-miR-4716-3p,
hsa-miR-4716-5p, hsa-miR-4722-5p, hsa-miR-4723-5p, hsa-miR-4725-3p, hsa-miR-4726-3p, hsa-miR-4728-5p, hsa-miR-4729, hsa-miR-4731-5p, hsa-miR-4735-5p, hsa-miR-4738-3p, hsa-miR-4743-3p, hsa-miR-4747-5p, hsa-miR-4753-5p, hsa-miR-4763-3p, hsa-miR-4768-3p, hsa-miR-4768-5p, hsa-miR-4775, hsa-miR-4779, hsa-miR-4781-3p, hsa-miR-4784, hsa-miR-4786-5p, hsa-miR-4790-3p, hsa-miR-4793-5p, hsa-miR-4794, hsa-miR-4795-3p,
hsa-miR-483-5p, hsa-miR-484, hsa-miR-485-5p, hsa-miR-486-3p, hsa-miR-490-3p, hsa-miR-491-5p, hsa-miR-497-5p, hsa-miR-498-5p, hsa-miR-5001-3p, hsa-miR-5004-5p, hsa-miR-5007-3p, hsa-miR-5008-5p, hsa-miR-501-5p, hsa-miR-5010-5p, hsa-miR-5011-5p, hsa-miR-503-5p, hsa-miR-5094, hsa-miR-510-3p, hsa-miR-510-5p, hsa-miR-512-5p, hsa-miR-513a-3p, hsa-miR-513b-5p, hsa-miR-513c-3p, hsa-miR-5187-3p, hsa-miR-5187-5p,
hsa-miR-5196-5p, hsa-miR-548ac, hsa-miR-548ae-3p, hsa-miR-548ah-3p, hsa-miR-548aj-3p, hsa-miR-548am-3p, hsa-miR-548aq-3p, hsa-miR-548bb-3p, hsa-miR-548c-3p, hsa-miR-548d-3p, hsa-miR-548e-5p, hsa-miR-548g-3p, hsa-miR-548h-3p, hsa-miR-548j-3p, hsa-miR-548u, hsa-miR-548x-3p, hsa-miR-548z, hsa-miR-556-3p, hsa-miR-556-5p, hsa-miR-5571-5p, hsa-miR-558, hsa-miR-5582-3p, hsa-miR-5583-5p, hsa-miR-5585-3p, hsa-miR-5587-5p,
hsa-miR-5692a, hsa-miR-5698, hsa-miR-5700, hsa-miR-5703, hsa-miR-5787, hsa-miR-582-5p, hsa-miR-584-3p, hsa-miR-590-3p, hsa-miR-595, hsa-miR-600, hsa-miR-605-3p, hsa-miR-6082, hsa-miR-6085, hsa-miR-6086, hsa-miR-6089, hsa-miR-615-3p, hsa-miR-621, hsa-miR-624-3p, hsa-miR-625-5p, hsa-miR-627-3p, hsa-miR-636, hsa-miR-637, hsa-miR-642a-5p, hsa-miR-646, hsa-miR-648,
hsa-miR-6499-5p, hsa-miR-650, hsa-miR-6502-3p, hsa-miR-6511a-5p, hsa-miR-6511b-5p, hsa-miR-6512-5p, hsa-miR-664a-5p, hsa-miR-665, hsa-miR-6721-5p, hsa-miR-6722-3p, hsa-miR-6728-3p, hsa-miR-6733-5p, hsa-miR-6734-3p, hsa-miR-6739-5p, hsa-miR-6741-5p, hsa-miR-6742-5p, hsa-miR-6749-3p, hsa-miR-6756-3p, hsa-miR-6758-5p, hsa-miR-6764-5p, hsa-miR-6770-5p, hsa-miR-6778-3p, hsa-miR-6779-5p, hsa-miR-6780a-5p, hsa-miR-6780b-5p,
hsa-miR-6783-5p, hsa-miR-6785-5p, hsa-miR-6791-3p, hsa-miR-6792-3p, hsa-miR-6794-5p, hsa-miR-6795-5p, hsa-miR-6796-5p, hsa-miR-6798-5p, hsa-miR-6799-5p, hsa-miR-6800-5p, hsa-miR-6801-5p, hsa-miR-6802-5p, hsa-miR-6809-3p, hsa-miR-6811-5p, hsa-miR-6815-5p, hsa-miR-6824-5p, hsa-miR-6825-5p, hsa-miR-6829-3p, hsa-miR-6833-3p, hsa-miR-6836-3p, hsa-miR-6838-5p, hsa-miR-6840-3p, hsa-miR-6845-3p, hsa-miR-6846-5p, hsa-miR-6848-5p,
hsa-miR-6856-5p, hsa-miR-6864-3p, hsa-miR-6865-5p, hsa-miR-6868-3p, hsa-miR-6870-5p, hsa-miR-6873-3p, hsa-miR-6875-3p, hsa-miR-6883-5p, hsa-miR-6884-5p, hsa-miR-6885-5p, hsa-miR-6887-5p, hsa-miR-6888-3p, hsa-miR-6888-5p, hsa-miR-6891-5p, hsa-miR-6894-5p, hsa-miR-7106-5p, hsa-miR-7109-5p, hsa-miR-7111-5p, hsa-miR-7159-3p, hsa-miR-7160-5p, hsa-miR-7161-5p, hsa-miR-744-5p, hsa-miR-765, hsa-miR-766-3p, hsa-miR-7851-3p,
hsa-miR-7977, hsa-miR-8067, hsa-miR-8073, hsa-miR-8083, hsa-miR-873-3p, hsa-miR-873-5p, hsa-miR-874-5p, hsa-miR-877-3p, hsa-miR-885-5p, hsa-miR-922, hsa-miR-92a-3p

microRNA set: tRNA modification (GO:0006400)
